regulation of neurotrophin TRK receptor signaling pathway
Danio rerio, ZFIN single-gene phenotypes, by affected structure or process

Any process that modulates the frequency, rate or extent of the neurotrophin TRK receptor signaling pathway.

Identifier: GO:0051386
Synonyms: regulation of nerve growth factor receptor signalling pathway; regulation of NGF receptor signaling pathway; regulation of NGF receptor signalling pathway
Parent terms: is a regulation of signal transduction; is a regulation of cellular response to growth factor stimulus
Regulates: regulates neurotrophin TRK receptor signaling pathway
Aspect: biological process

Genes whose perturbation gives this phenotype (1):
- tsc2 (TSC complex subunit 2): (increased occurrence) tsc2<vu242/vu242> ZDB-PUB-200115-3
